Organism: Homo sapiens
Source: Harmonizome dataset COMPARTMENTS Text-mining Protein Localization Evidence Scores
Set type: cellular component
Association: protein-cellular component associations from automated text-mining of biomedical literature
Measurement: association by text-mining

Genes (43):
ATPAF2 DNAH8 ATP5F1E AURKAIP1 FAF2 PDCL3 MGAM VIT TMEM70 NCF4 ATP11A BFSP2 ATP6AP1 SFTPA1 TXN EIF5A SLPI CCL19 NNT PER1 CFTR FBN2 MCOLN1 ZBTB16 SERPINA6
IRF6 SPX F9 SULT2A1 SERPINA1 PCK2 PCK1 OTC SRSF1 ATP5PO FTL FTH1 PTGER4 HCRT FBP1 MT-ATP8 TNFSF13B TRH

Gene list: proton-transporting two-sector atpase complex
A large protein complex that catalyzes the synthesis or hydrolysis of ATP by a rotational mechanism, coupled to the transport of protons across a membrane. The complex comprises a membrane sector (F0, V0, or A0) that carries out proton transport and a cytoplasmic compartment sector (F1, V1, or A1) that catalyzes ATP synthesis or hydrolysis. Two major types have been characterized: V-type ATPases couple ATP hydrolysis to the transport of protons across a concentration gradient, whereas F-type ATPases, also known as ATP synthases, normally run in the reverse direction to utilize energy from a proton concentration or electrochemical gradient to synthesize ATP. A third type, A-type ATPases have been found in archaea, and are closely related to eukaryotic V-type ATPases but are reversible. (Gene Ontology, GO_0016469)
